Bovine Tuberculosis
Homo sapiens, Rat Genome Database disease ontology annotations

An infection of cattle caused by MYCOBACTERIUM BOVIS. It is transmissible to man and other animals.

Identifier: DOID:9001011
Synonyms: Bovine Tuberculoses
Parent terms: is a tuberculosis; is a Cattle Diseases
Evidence codes: EXP inferred from experiment; ISO sequence orthology

Genes annotated directly (2):
- IL4 (interleukin 4): EXP from CTD PMID:17387165
- IL23A (interleukin 23 subunit alpha): ISO PMID:16923792
